DisGeNET Gene-Disease Associations
Organism: Homo sapiens
Source: Harmonizome
Gene-disease associations sourced from curated repositories, GWAS catalogues, animal models and the scientific literature

## Focal Tonic Seizures
Genes: CDKL5, CLCN4, NGLY1, SIK1, SLC25A22

## Brain Small Vessel Disease With Axenfeld-Rieger Anomaly
Genes: COL4A1

## Infection Due To Brucella Suis
Genes: CPQ, SYNJ2BP, TACSTD2

## Narcolepsy 1
Genes: EIF3G, HCRT, PPAN, PPAN-P2RY11

## Obsolete Prominent Epicanthal Folds
Genes: EBF3, KMT2C

## Congenital Absence Of Diaphragm
Genes: HYLS1

## Benign Teratoma Of Ovary
Genes: KIT, PTEN

## Acute Bacterial Prostatitis
Genes: IL10

## Burkholderia Cepacia Infection
Genes: MBL2

## Sarcoid Uveitis
Genes: BTNL2, IL23R

## Chronic Dermatitis
Genes: CCHCR1, CCRL2, EIF2AK1, ITGB2, TAC1

## Malassezia Folliculitis
Genes: AIM2, CLEC6A, CLEC7A, NLRC4, NLRP3

## Acute Necrotizing Encephalopathy Of Childhood
Genes: CPT2, IL6R, RANBP2

## Gout, Hprt-Related
Genes: ALDH16A1, APRT, HPRT1

## Classical Glioblastoma
Genes: BRAF, CSNK2A1, PPARA, TP53, WNT5A, XRCC4

## Thymic Clear Cell Carcinoma
Genes: ATF1, EWSR1

## Metachromatic Leukodystrophy, Infant
Genes: ARSA, PSAP

## Polydrug Abuse
Genes: GABRA2, OPRL1

## Erosive Osteoarthrosis
Genes: COMP, HLA-A, NODAL

## Antley-Bixler Syndrome With Disordered Steroidogenesis
Genes: CYP26A1, CYP2B6, FGFR2, HMOX1, POR, STATH

## Infestation By Bed Bug
Genes: CHD1, DDT, INO80

## Anterior Basal Encephalocele
Genes: ALX3

## Peripheral Resistance To Thyroid Hormone
Genes: THRB, TXNRD2

## Aleutian Mink Disease
A viral infectious disease that results_in inflammatory destruction located_in blood vessels of minks and rarely in humans, which has_material_basis_in Aleutian mink disease virus. The infection has_symptom weight loss, has_symptom hepatomegaly, has_symptom enlarged spleen, and has_symptom anemia. (Human Disease Ontology, DOID_2934)
Genes: IVNS1ABP, PTPN11

## Granulosa Cell Cancer
Genes: CMKLR1, DICER1, FOXL2, LEPR, RARRES2

## Marshall Syndrome
Genes: COL11A1, COL2A1

## Female Stress Incontinence
Genes: RGS2

## Childhood Grade Ii Meningioma
Genes: JAK1, STAT3, VEGFA

## Heterozygous Hemoglobinopathy
Genes: EPO

## Pyloric Gland Adenoma
Genes: GNAS, KRAS

